Set: RT4 URINARY TRACT
Species: Homo sapiens
Database: Enrichr library Cancer Cell Line Encyclopedia
Set type: genes highly expressed in a cancer cell line relative to other lines
Resource: https://portals.broadinstitute.org/ccle/home

Genes (131):
- ALDH1L1 (aldehyde dehydrogenase 1 family member L1)
- SNCG (synuclein gamma)
- JMJD7 (jumonji domain containing 7)
- MARK1 (microtubule affinity regulating kinase 1)
- BHLHE41 (basic helix-loop-helix family member e41)
- CCN6 (cellular communication network factor 6)
- AKAP7 (A-kinase anchoring protein 7)
- CLCA4 (chloride channel accessory 4)
- BCAS1 (brain enriched myelin associated protein 1)
- CMYA5 (cardiomyopathy associated 5)
- TAS2R41 (taste 2 receptor member 41)
- CYP2J2 (cytochrome P450 family 2 subfamily J member 2)
- ATP1A4 (ATPase Na+/K+ transporting subunit alpha 4)
- FGF17 (fibroblast growth factor 17)
- IL1RN (interleukin 1 receptor antagonist)
- HPGD (15-hydroxyprostaglandin dehydrogenase)
- GCNT4 (glucosaminyl (N-acetyl) transferase 4)
- UPK1A (uroplakin 1A)
- ANXA10 (annexin A10)
- FABP4 (fatty acid binding protein 4)
- UPK1B (uroplakin 1B)
- AKAP19 (A-kinase anchoring protein 19)
- SMCP (sperm mitochondria associated cysteine rich protein)
- SRD5A2 (steroid 5 alpha-reductase 2)
- SNX31 (sorting nexin 31)
- DOCK8-AS1 (DOCK8 antisense RNA 1)
- SPINK1 (serine peptidase inhibitor Kazal type 1)
- CASQ1 (calsequestrin 1)
- PCP4L1 (Purkinje cell protein 4 like 1)
- ABCB11 (ATP binding cassette subfamily B member 11)
- DHRS2 (dehydrogenase/reductase 2)
- UPK3A (uroplakin 3A)
- CIMAP3 (ciliary microtubule associated protein 3)
- VGLL1 (vestigial like family member 1)
- HOXA11-AS (HOXA11 antisense RNA)
- HYAL4 (hyaluronidase 4)
- CDH26 (cadherin 26)
- ERP27 (endoplasmic reticulum protein 27)
- RHOBTB2 (Rho related BTB domain containing 2)
- ACOT11 (acyl-CoA thioesterase 11)
- MAGIX (MAGI family member, X-linked)
- HOXA13 (homeobox A13)
- FAM181B (family with sequence similarity 181 member B)
- TTC39B (tetratricopeptide repeat domain 39B)
- EPHB6 (EPH receptor B6)
- SLC14A1 (solute carrier family 14 member 1 (Kidd blood group))
- ANKDD1A (ankyrin repeat and death domain containing 1A)
- PVALB (parvalbumin)
- BTBD16 (BTB domain containing 16)
- ZNF552 (zinc finger protein 552)
- DAB1 (DAB adaptor protein 1)
- CLCA2 (chloride channel accessory 2)
- HS3ST5 (heparan sulfate-glucosamine 3-sulfotransferase 5)
- GPR15LG (G protein-coupled receptor 15 ligand)
- FSIP1 (fibrous sheath interacting protein 1)
- EGFL6 (EGF like domain multiple 6)
- DUOX1 (dual oxidase 1)
- DRD1 (dopamine receptor D1)
- SHH (sonic hedgehog signaling molecule)
- PARD6G (par-6 family cell polarity regulator gamma)
- LPCAT3 (lysophosphatidylcholine acyltransferase 3)
- NETO1 (neuropilin and tolloid like 1)
- CROT (carnitine O-octanoyltransferase)
- SCNN1G (sodium channel epithelial 1 subunit gamma)
- KLHDC7A (kelch domain containing 7A)
- KRTAP5-9 (keratin associated protein 5-9)
- ZNF480 (zinc finger protein 480)
- NIPAL4 (NIPA like domain containing 4)
- RALGAPA2 (Ral GTPase activating protein catalytic subunit alpha 2)
- GJB5 (gap junction protein beta 5)
- BCAT2 (branched chain amino acid transaminase 2)
- TBC1D26 (TBC1 domain family member 26)
- S1PR5 (sphingosine-1-phosphate receptor 5)
- LOC146336
- SLC38A4 (solute carrier family 38 member 4)
- VSIG2 (V-set and immunoglobulin domain containing 2)
- LOC284837
- EDARADD (EDAR associated via death domain)
- GGT6 (gamma-glutamyltransferase 6)
- CST4 (cystatin S)
- SCNN1B (sodium channel epithelial 1 subunit beta)
- CFHR2 (complement factor H related 2)
- HSD17B2 (hydroxysteroid 17-beta dehydrogenase 2)
- ELF5 (E74 like ETS transcription factor 5)
- MAB21L3 (mab-21 like 3)
- PLA2G2F (phospholipase A2 group IIF)
- PART1 (prostate androgen-regulated transcript 1)
- TRIM31 (tripartite motif containing 31)
- SCN5A (sodium voltage-gated channel alpha subunit 5)
- ZBTB7C (zinc finger and BTB domain containing 7C)
- LOC284379 (solute carrier family 7 member 3 pseudogene)
- SH3GL2 (SH3 domain containing GRB2 like 2, endophilin A1)
- HOXD1 (homeobox D1)
- GJB6 (gap junction protein beta 6)
- NLGN4Y (neuroligin 4 Y-linked)
- CST2 (cystatin SA)
- FAM174B (family with sequence similarity 174 member B)
- FER1L4 (fer-1 like family member 4 (pseudogene))
- PLA2G2A (phospholipase A2 group IIA)
- SPTSSB (serine palmitoyltransferase small subunit B)
- KCNJ15 (potassium inwardly rectifying channel subfamily J member 15)
- UPK3B (uroplakin 3B)
- TRPV6 (transient receptor potential cation channel subfamily V member 6)
- SYT9 (synaptotagmin 9)
- HMGCS2 (3-hydroxy-3-methylglutaryl-CoA synthase 2)
- HCAR1 (hydroxycarboxylic acid receptor 1)
- UPK2 (uroplakin 2)
- SULT2A1 (sulfotransferase family 2A member 1)
- PHLDB3 (pleckstrin homology like domain family B member 3)
- GML (glycosylphosphatidylinositol anchored molecule like)
- SLC5A7 (solute carrier family 5 member 7)
- TDH (L-threonine dehydrogenase (pseudogene))
- FYCO1 (FYVE and coiled-coil domain autophagy adaptor 1)
- CYP4B1 (cytochrome P450 family 4 subfamily B member 1)
- WSCD2 (WSC domain sialate O sulfotransferase 2)
- GTF2A1 (general transcription factor IIA subunit 1)
- TFCP2L1 (transcription factor CP2 like 1)
- HS6ST3 (heparan sulfate 6-O-sulfotransferase 3)
- BMP3 (bone morphogenetic protein 3)
- XGY2 (XG Y-linked 2 (pseudogene))
- IVL (involucrin)
- FMO9P (flavin containing dimethylaniline monoxygenase 9, pseudogene)
- ACOXL (acyl-CoA oxidase like)
- SRGAP3 (SLIT-ROBO Rho GTPase activating protein 3)
- COLCA1 (colorectal cancer associated 1)
- UGT1A8 (UDP glucuronosyltransferase family 1 member A8)
- CST1 (cystatin SN)
- TPRXL (tetrapeptide repeat homeobox like (pseudogene))
- TRAK1 (trafficking kinesin protein 1)
- SLITRK6 (SLIT and NTRK like family member 6)
- LOC100507516
